Gene set: NR5A2-19796622
Species: Mus musculus
Database: Enrichr library ESCAPE
Study: PMID:19796622
Set type: gene sets from embryonic stem cell studies: binding targets, perturbation responses, interactions and screen hits
Resource: http://www.maayanlab.net/ESCAPE/

Up-regulated or higher (883):
1700001K23Rik, 1700014B07Rik, 1700016A09Rik, 1700016F12Rik, 1700019A02Rik, 1700019M22Rik, 1700020N01Rik, 1700027J07Rik, 1700046C09Rik, 1700048O20Rik, 1700067K01Rik, 1700071A11Rik, 1700072H12Rik, 2200002D01Rik, 2310034G01Rik, 2310047K21Rik, 2610300M13Rik, 2610307P16Rik, 2810459M11Rik, 3110045C21Rik, 3830612M24, 4732490B19Rik, 4930412F09Rik, 4930421P05Rik, 4930423K06Rik,
4930465K10Rik, 4930515G01Rik, 4930521O11Rik, 4930529C04Rik, 4930550C14Rik, 4933412E12Rik, 4933413J09Rik, 5330434G04Rik, 5730408K05Rik, 6030445D17Rik, 6720467L15RIK, 9030625G05Rik, 9130008F23Rik, 9230110I02Rik, 9430078K24Rik, 9530091C08Rik, A330009N23Rik, A330094K24Rik, A4galt, A730049H05Rik, A730075L09Rik, A830036E02Rik, A830092I05Rik, Aard, Abca13,
Ackr3, Ackr4, Acod1, Actg-ps1, Adam11, Adamts18, Adamts7, Adipoq, Adora1, Afap1, AI317395, Ak8, Aldh1a1, Alx3, Amd2, Ammecr1, Amot, Ampd3, Ankrd34a, Anp32a, Anxa9, Aoc3, Ap3b2, Aph1b, Apob,
Apoc2, Apoc4, Apod, Apol10b, Apol6, Arfgef3, Arhgap28, Arhgap6, Arhgap9, Arhgdig, Arhgef15, Arhgef9, Arl4c, Arl6ip5, Arnt2, Ascl2, Asgr2, Atp1a4, AU015791, AU015836, AU021092, B230208H11Rik, B930001P03Rik, Bace2, Bahcc1,
BC005512, BC005764, BC013712, BC017612, BC017647, BC027072, BC037032, BC050777, BC068157, Bex6, Bik, Birc2, Blnk, Bmerb1, Bmp8b, Bmper, Bmyc, Bnipl, Bola1, Bsn, Btla, Btn1a1, C1qtnf1, C1qtnf2, C2cd4a,
C3ar1, C87499, Ca12, Ca14, Ca4, Cabp4, Cacna1g, Cacna2d3, Cacng7, Cacng8, Calhm6, Calml4, Camk2a, Cand2, Carmil1, Caskin1, Casp1, Casq1, Casq2, Cbln1, Cbln2, Ccdc160, Ccdc194, Ccdc70, Ccl25,
Cd19, Cd2, Cd46, Cd52, Cdan1, Cdc42ep5, Cdh17, Cdk6, Cdkn1c, Cdx2, Ceacam1, Cebpd, Cfap126, Cfap144, Cfap206, Cfap276, Cfh, Cfi, Chrdl2, Chst1, Chsy1, Cimap3, Cisd3, Cited1, Cited4,
Ckm, Clca4a, Cldn1, Cldn6, Clec11a, Clgn, Cln6, Clnk, Clu, Cmah, Cmtm8, Cndp2, Cnfn, Cnih2, Cntnap2, Cntnap3, Col14a1, Col24a1, Coro2a, Cplx4, Crabp2, Crhbp, Crip1, Crocc2, Cryba1,
Crygc, Cryge, Crygf, Crygn, Cspg5, Csrnp1, Cst13, Cst9, Csta1, Cstdc1, Cthrc1, Ctla2a, Ctps2, Cts6, Ctsc, Ctsg, Ctxn1, Cubn, Cxcl11, Cxcl14, Cyp2j13, Cyp2s1, Cyp4f14, Cys1, Cysrt1,
Cytl1, D630045J12Rik, D830016K09Rik, D830035M03Rik, D830050J10Rik, D930028M14Rik, Dab2, Dapk2, Dbhos, Defb15, Dipk1b, Dkk1, Dkk3, Dleu7, Dlx1as, Dlx4, Dlx6, Dnai7, Dner, Dnmt3l, Dock11, Dpp4, Dpp6, Dpy19l1, Dram1,
Drc1, Dtna, Dusp10, Dusp19, E030013I19Rik, E030030I06Rik, E130018N17Rik, E330034G19Rik, Ebf2, Eef1g, Efemp1, Efnb1, EG619965, EG666591, EG668730, Egfl6, Egln3, Eid1, En2, Enkur, Eno3, Epha1, Erg, Esam, Eva1a,
Eya1, F420015M19Rik, Fabp12, Fam110d, Fam111a, Fam131b, Fam162b, Fam171a1, Fam184b, Fam209, Fam229a, Fam236e, Fam3d, Fam53b, Fancd2, Fbp1, Fbxl7, Fcgr2b, Fgd5, Fgd6, Fgf18, Fgr, Fhl1, Fhl2, Fign,
Flg2, Flicr, Flrt1, Flrt3, Fndc4, Foxa2, Foxf2, Frg2f8, Frrs1l, Fsd1l, FUT10, Fv1, Fzd3, G0s2, G730013B05Rik, G930045G22Rik, Gabra3, Gabrg1, Galnt14, Galnt16, Galr2, Gatd3a, Gbp3, Gbx1, Gbx2,
Gcm2, Gcnt3, Gdpd2, Gfra1, Gipc2, Gli1, Glipr1, Glipr2, Glod5, Gm10283, Gm12070, GM1338, Gm38416, Gm5086, Gm5258, Gm52599, Gm5468, Gm5577, Gm5600, Gm5814, Gm614, Gm6658, GM667, Gm6921, Gm6999,
Gm9927, Gm9949, Gng10, Gng13, Gngt1, Gpm6a, Gpm6b, Gpr119, Gpr135, Gpr83, Gprc5b, Gprin1, Grid1, Grid2ip, Grifin, Grip2, Gsdme, Gsta2, Gstt1, Gstt4, Gulp1, H1f6, H2-T22, H2bc27, H2bw2,
H3f3b, H60a, Habp2, Hal, Has3, Hdx, Hebp2, Hectd2, Herc6, Hip1, Hmx2, Hoxb1, Hoxc10, Hs3st1, Hs3st3b1, Hs6st2, Hsd11b2, Hsd17b11, Hsd17b3, Hspa12a, Htr5b, Hypk, Id1, Iffo2, Ifi211,
Ifit2, Ift70a1, Igfbpl1, Ighd2-4, Ighv1-80, Igkv1-132, Igkv16-104, Igkv4-91, Iglc3, Igsf9b, Ihh, Il17b, Il17rb, Il34, Ildr1, Inha, Insm1, Insyn2a, Irf4, Irgq, Islr, Islr2, Isx, Itga3, Itgam,
Itpr2, Jak3, Jakmip1, Jakmip2, Jaml, Kank4, Kcnc2, Kcnc4, Kcnh2, Elk3, Kcnj3, Kcns2, Kctd12b, Kctd16, Kdr, Khsrp, Kifc3, Kis2, Klb, Klhl17, Klhl23, Klhl30, Klhl7, Klhl9, Kng2,
Kras, Krt19, Krt35, Krt42, Krt6a, Krt73, Krt84, Krt9, Ktn1, Lamc2, Lats2, Lce1i, Lck, Lctl, Ldlrad4, Leng9, Lgals2, Lgi3, Llgl2, LOC432488, LOC432562, LOC676330, LOC73899, Lonrf2, Lrrn4,
Lrfn2, Lrg1, Lrp5, Lrrc27, Lrrc8b, Lrrc8e, Lrriq4, Ltc4s, Lurap1l, Lxn, Lypd3, Lypd6, Magea9, Mall, Map2, Mapk8ip2, Mb21d2, Mbl2, Mbnl3, Mboat2, Mcmdc2, Meig1, Meox1, Mesd, Metrn,
Mfap3l, Mgat3, Mgat4b, Mgat4c, Mgst1, Mia, Miat, Mid1ip1, Mir100hg, Misp3, Mkrn2os, Mmd2, Mmp25, Mos, Morc2b, Ms4a4b, Ms4a4d, Ms4a5, Msc, Msln, Mst1r, Mucl3, Mup20, Mup4, Mup8,
Myl7, Myl9, Myo1g, Naaa, Naip2, Naip6, Nap1l5, Napepld, Naprt, Neurod1, Neurod5, Neurog3, Nfe2l3, Nherf4, Nhsl1, Nipal1, Nkain3, Nlgn3, Nlrc3, Nlrp14, Nme5, Nmu, Nnmt, Nobox, Nol4l,
Nostrin, Nppc, Nqo2, Nrgn, Nrk, Nsd2, Ntng1, Nup42, Nxf3, Nxpe3, Nyx, Oas2, Ocln, Ocm, Ogn, Oprl1, Or14a260, Or1i2, Or2t45, Or4c105, Or4c11b, Or4g16, Or4k15b, Or51i2, Or52e2,
Or52n3, Or6c76b, Or6p1, Or8b3, Or8s10, Or9a2, Orly, Oxsm, P3h2, P4ha3, Pak3, Pak5, Pakap, Palld, Pappa, Pard6g, Pax3, Pcbp4, Pcnx2, Pde2a, Pdgfb, Pdgfc, Pdk1, Pdzk1, Peg12,
Per2, Pip5k1a, Pirt, Piwil2, Pla2g12b, Plac1, Plac8, Plac9, Plcb1, Plcxd1, Plekhs1, Pm20d2, Pmis2, Pnma5, Pnma8a, Pnoc, Pot1b, Pou2f3, Pou5f1, Ppara, Ppp1r9a, Ppp2r2c, Prep, Prkar1b, Prkcg,
Prm1, Proc, Prokr1, Prom1, Prpf19, Prph, Prps2, Prr5l, Prrt1, Prrt3, Prrx2, Prtg, Prtn3, Psrs2, Pstpip1, Ptch1, Ptger2, Ptges, Ptgfrn, Ptgs1, Pth1r, Pxdn, Pmp22, Qprt, Qrfpr,
Rab31, Rab7b, Rac3, Radx, Raet1a, Raet1b, Rai1, Raly, Ralyl, Rapgefl1, Rarres1, Rasd1, Rasl10a, Rassf2, Rassf3, Rbfox1, Rbp1, Rdh8, Rem2, Reno1, Resp18, Retnlg, Rexo2, Rfx4, Rgs11,
Rhbdl3, Rhox8, Rhox9, Rhpn2, Rassf4, Rin3, Rnf112, Rnf133, Rnf145, Rnf180, Rnf217, Ropn1, Ropn1l, Rsad2, Rtl5, Rtp4, Rundc3a, S100g, Saa2, Saal1, Samd9l, Sash3, Scg5, Scgb3a1, Scgn,
Scn2b, Scn3a, Sct, Scube2, Scube3, Sema4c, Serpinb6a, Serpinh1, Sfmbt2, Sp5, Sftpd, Sgk1, Sh2d4b, Sh3bgrl, Sh3tc2, She, Shoc2, SIGLEC5, Siglech, Sinhcaf, Sipa1l1, Skil, Skor1, Slc13a4, Slc15a2,
Slc16a9, Slc1a3, Slc23a4, Slc27a2, Slc28a3, Slc30a1, Slc35f5, Slc39a10, Slc45a2, Slc4a3, Slc51a, Slc52a3, Slc6a13, Slc6a14, Slc6a4, Slco4c1, Slitrk4, Slitrk5, Smad3, Smarca1, Smim14, Smim45, Smyd1, Sned1, Socs4,
Sorbs2, Sostdc1, Sox11, Sox12, Sox17, Sox18, Sox4, Sox7, Spa17, Spef1l, Sphkap, Spib, Spink1, Spink11, Spo11, Spock2, Spred1, Spsb4, Srgn, St8sia4, Stac, Stat4, Steap1, Steap2, Steap3,
Stk32c, Ston1, Stra6l, Stx11, Sult1c2, Synpo2l, Syt13, Syt5, Sytl2, Sytl4, Taar2, Taar4, Tada1, Taf9b, Tafa4, Tagln3, Tasp1, Tbx15, Tcea3, Tceal5, Tcf23, Tcp11x2, Tdp1, Tdrd5, Tead2,
Tex26, Tex55, Tfec, Tff3, Tgfbi, Tgfbr2, Tgm1, Th, Them7, Tic1, Timm21, Tktl2, Tle5, Tmem100, Tmem130, Tmem252, Tmem44, Tmem45b, Tmem63c, Tmem80, Tmlhe, Tmod4, Tmt1b, Tnfrsf13c, Tnfrsf17,
Tnfsf11, Tnfsf15, Tns4, Tor3a, Tpd52l1, Trav3-3, Trdv5, Treml1, Tril, Trim38, Trim67, Trp63, Tspan14, Tspan17, Tspan32, Tspan6, Tspyl4, Ttc39a, Ttc39c, Ttpa, Ttyh3, Tubb2a, Tulp2, Tunar, Twist2,
Txn1, Txndc2, Tzmp1, Ube2u, Ubtfl1, Ulbp1, Ulbp3, Upk3b, Uroc1, Vill, Vim, Vmn1r46, Vmn2r53, Vstm5, Vsx2, Vwa1, W77162, Wdr86, Wnt7a, Wscd1, Xist, Xpnpep2, Zbtb25, Zbtb33, Zc3hav1l,
Zcchc18, Zdhhc22, Zfp113, Zfp36l2, Zfp87, Zfpm2, Znhit6, Zp3

Down-regulated or lower (1288):
Or4c108, Gm4766, 4930426I24Rik, Kcnq4, Hspb8, Snca, Adcy4, Zfas1, Gm525, Alkal1, Malat1, Or12e8, Rbm20, A330048O09Rik, BC022960, 4930573C15Rik, Terb2, Arap2, Speg, Derl3, Tpm2, Mymk, Fgd3, Srrm3, 6430548M08Rik,
Cpxm2, Krtap6-1, 9430096G21Rik, Gaa, Ppm1e, Spmip7, Gas5, Hspa1b, Kdm2b, Cped1, Tex11, Msantd1, D730003K21Rik, 1700030M09Rik, Mfsd6, Tdpoz2, Slc25a18, Nudt16, Kcng1, Ly75, Ankrd42, A130033P14, Csrnp2, Whamm, Mir670hg,
5430440P10Rik, Serpinb9g, 1700016P03Rik, Sntb1, Ube2dnl1, Slit2, Pcdhb21, Akap14, Mov10l1, Srr, LOC380994, Trarg1, Fsd2, Zfhx2, 9930035N15RIK, Crebrf, Cldn20, Camk2n1, Aldh1a2, Nat8f2, Ugt1a5, Ldoc1, Hexa, 4930429E23Rik, Nuak2,
Slc4a1, Bhlhe23, Ldb2, Pcdh15, Slc43a1, Srst, Defa23, Dnah6, Prg4, Hoxb13, H2bc8, Hoxb4, Slc6a7, 5730437C11Rik, Bhmt2, 1700018B24Rik, Efcab8, Id4, Tgm3, Or5p69, Fam217b, Mgll, 2700054A10Rik, Defb42, Ssty2,
1500015L24Rik, Gprin2, Rnf215, A330023F24Rik, D130007H15RIK, Laptm5, Iho1, Gm867, Tfap2b, 8030402F09Rik, Synm, B230369F24Rik, AI427809, Or5w22, Klf15, Dspp, A730098A19Rik, MCG_21548, Cdc14a, Eldr, BC002230, Klra12, AB041803, Strn, Pabpc6,
Id3, Susd1, Hoxa9, Or10d1, Alox12e, Slc14a2, Stk4, Coxfa4l2, 6030458C11Rik, G630064G18Rik, 2700033N17Rik, Cxcl3, Scrt2, Mrc1, Usp53, Gm266, Ctsd, Pbp2, Magt1, Pbxip1, Rbm33, Wdr62, Rasgrp4, Pdzd2, Tmem191,
Plk2, Card14, Gpr21, Thbd, Or6b1, Stx3, Mustn1, Nes, Abcb5, Cyp2d22, Slc46a3, Ebf4, E130201H02Rik, Psmb11, Smpd3, 4930502E09Rik, Vwa7, Atp1a1, Letmd1, Or13d1, B130006D01Rik, Efcab11, Wfdc6a, B020011L13Rik, Cyp4a30b,
Cldn15, Pla2g4e, Etv3, Tmem64, Lrrc2, Slc15a1, Scml4, Cabyr, Cmtm2b, 9430085M18Rik, Micall1, Cyp2c54, Rps9, A730094L24Rik, Ccdc28a, Dnah10, St14, A230087F16Rik, Isl2, Rtf1, EG665756, Foxd1, Kcnb1, Erv3, Hspa8,
Or2l13, Kif26b, Itga7, Adra2a, Cyp11a1, Rgs16, Tlx3, Arl4d, Ccl12, Fam241a, Ddx27, Gm10010, Ankrd22, Rnf135, A430042E23Rik, Zswim9, Ccdc169, Myh13, Kcnj9, Trp73, Rapgef3, Nsa2-ps1, 4930447C04Rik, Rnf222, Pttg1ip2,
Zic1, Chchd10, Firre, 4930592C13Rik, 9630045H20Rik, Pramel3c, Magea13, Smyd2, Mdga1, 1700028I16Rik, Tomm20l, Lonrf1, Lt1, Thrsp, F830210D05Rik, 9430069I07Rik, Alox12b, Fhad1, Anapc16, Gm5124, Or6c217, Pacrg, Flt1, Ccr7, Fzd8,
Krt79, Acoxl, Amhr2, Tmem106a, 4632415L05Rik, Hk1os, C030014I23Rik, Tlr5, Lratd1, EG667489, Klk1b5, Zfp874a, Or6n2, Bcl11b, Hoxa11os, AF067063, Sycp3, Slc35d3, Defa1, Ccdc88a, A730041O05Rik, 4930471E15Rik, 9430065F17Rik, Usp46, Dpp7,
Clmb, GM9338, Speer5-ps1, Ptprd, Gabarapl2, Rimbp2, Bcl2l10, Klk5, Kif18b, Poln, A2m, AU022751, Gk5, Dmrt2, Zfp560, Hoxb5os, Ptpn7, 4930515G16Rik, Trpt1, EG640081, Slc12a7, Celf5, Or5w18, Rit2, Arhgef28,
A330049N07Rik, Spaca7, Htr3a, Jam2, Rhbg, 4632433K11Rik, D430041D05Rik, Gm5627, Nupr1, 2010013B24Rik, E030042N06Rik, Stxbp5l, E330037M01Rik, Npy, Nkd1, Lgals3, 1110032F04Rik, Nptxr, A630044M17Rik, Gm20558, Rhbdd1, Sp110, Slc26a9, BC057022, Pantr1,
1700100L14Rik, Odad4, Or52n2c, 1110059G10Rik, Prdm13, Cep350, Otx2os1, Or52r1, Defb19, Gm8149, Zan, Mycbpap, Trex1, Hspa2, Atp2c2, Ehd3, A930007I19Rik, Etohi8, Hspa1a, Gm3336, Clca1, 4930533B18Rik, Zfp422-ps, Ssxb1, Gm6480,
1700001J03Rik, Zic5, Dlx5, Gm5619, Gm5329, Map1b, Pcsk6, Ahrr, Cdh13, Or10ak11, Or14j6, Rln1, Vax2, Tgfa, Hoatz, 2610528J11Rik, Adh1, Rbp7, Eif1ad15, Unc45b, Creb3l1, Kdm2a, 4930579M01Rik, S1pr4, Gm13271,
Klk1b24, Mypn, Kcnh8, Elavl3, Kctd12, Crhr2, 2410006H16Rik, 1700093J21Rik, Galnt5, Heatr6, 2210408F21Rik, Creb3l3, BC006965, Dennd1c, Cdk15, Mir22hg, Btf3-ps5, 2810049E08Rik, Dusp1, Kifc1, Clspn, Six1, Wfdc17, Trib3, Igkv4-55,
Prp2, Smcr8, Sgms2, Nbeal1, Hsf5, Bcor, EG628561, Zbtb38, Efhd1, GM6617, Tmc3, mt-Co3, LOC545261, Or1e17, 2310069B03Rik, Ptprt, Macc1, Arg2, Tnpo2, E130112N10Rik, Kif26a, Mocs2, Ap3m2, C030013E06Rik, Loxl4,
Cox7a1, 4930447J18Rik, Ccnk, Klhdc7a, LOC634083, Stfa2, Vpreb3, H2bc15, Tmem231, Obscn, Ccl19, BC051142, Dnajc6, S100a13, Gng7, Myoc, Klk1b8, Otx1, Glrx, Tpo, Cyp2u1, Zc3h12a, Gm9796, Chst8, Prox2,
Dll1, Btg1, Tmem273, Alk, Tmem213, LOC432596, A130078K24Rik, A230072E10Rik, 4930421P07Rik, Pcdhac1, Tex19.1, Rps28, EG666692, Atf5, Atg14, Crim1, Arhgef26, H2-T13, Rnf186, Zfp503, Lhx9, Colec11, Pramel48, Kpna4, Tmem132d,
Speer4cos, 1700017G19Rik, Pla2g4c, Gabra1, Slc9a2, Slc44a1, EG627902, Golgb1, Cd1d1, Ier5, Akr1b7, Zranb1, Trim3, Styxl1, Vav1, Rpsa, Rdh5, BC030307, Procr, Ubap1l, Sox6, Sp140l2, Rab29, Prdm8, Ddah2,
Gm9895, Myom2, Fndc7, Trav13-5, 1700102P08Rik, Exosc10, Rtn4rl2, Notch4, Syt10, Hpgd, Vax1, Ccdc34os, Huwe1, LOC270362, Basp1, Dtd1, Dpys, Tnfsf13, Plagl1, Limk2, Aadac, Ino80, Nav3, Myh8, D430040D24Rik,
Dnah8, Xlr4c, Tom1, Pm20d1, Terc, Klk1b7-ps, Tcp10c, Fgf5, Ptchd1, Mzt1, Il20ra, Cdkn1a, Sycp2, Or51k7, Nlrp1c-ps, Cfap46, Glis3, Nebl, Cacna2d1, Cav1, Impact, Scaf1, Cfap100, Ssxb3, Kcna1,
Tbx18, D4Ertd681e, Msantd5f1, 4921516A02Rik, 1700006J14Rik, AU015228, Or13a19, Anxa10, Gsx2, Slc38a9, Trps1, Gm1627, Pllp, Slc23a3, Gpr137c, Lsmem1, Cpa5, Lalba, Slc9b1, Crtac1, Erp44, A230006K03Rik, Vldlr, Or2l13b, Wdfy1,
Nr4a3, Dmgdh, Ssxb2, 4930448N21Rik, Crygb, Ankrd68, Slc25a20, Smg6, Elf1, Zbtb40, Tlr2, Smpdl3a, C1qtnf5, Defa17, Vwa3a, C2cd4c, Acp3, Or51v14, BC106175, Dlgap1, Or10a5, Ang3, Acvrl1, Inka2, Dedd2,
Zfp207, Prss37, Gucy1b1, mt-Atp6, Oxr1, Chac1, B3gnt3, Zranb2, Or5b117, Prss40, Nqo1, Spmip9, Vax2os, Gm38407, Ebf1, Ptpn20, BC061237, Trak1, Gria3, 1700016D18Rik, Or5d40, Dppa1, Cd1d2, Parm1, Hrk,
Frem3, Gm8158, Tdpoz8, Slc22a16, Myrfl, Or4p23, Fetub, Tcf15, Prm3, Ephx2, Taar7f, Megf11, Adam34, Tinf2, Cd300e, A930018O16Rik, Mdc1, Mgat5b, Eif4e1b, BC051070, Figla, Klk1b1, Nme-ps1, Lox, Gprc5a,
Slc5a8, GM1026, Zfp998, Rap1gapos, A130086G11Rik, Gm94, Nucks1, Pdk4, Pold4, Aldh1a3, Mlh3, 5430427N15Rik, Elf4, Pramel17, Igkv4-69, A930015D03Rik, Ak3, Rgs5, Ccdc15, G6pc1, Or4c120, Neu2, Gadd45a, Cd22, Bud13,
Wnt3, Hsp90b1, Kirrel1, Gjb4, Or2ag2b, LOC639968, Grb14, Lonrf3, C87161, Tnc, Myo6, Gm8229, Chst7, St8sia5, Syn3, Diaph1, Spz1, Gpx2-ps1, Slc19a3, Ptgs2, Gjb1, 9330159F19Rik, Nr0b1, Dach1, Tchh,
Upp2, Myl10, Fmnl2, Snhg6, Dnajb8, BC058420, Fgf15, Or10h28, Zfp691, Acss3, Plekhh1, 9330159M07Rik, Klf4, Slc12a8, Gm7247, Crb3, Flvcr2, A130004G07RIK, Nkx6-3, Fam219aos, Csmd2, Trnt1, Ncbp3, B930099G20, Slx,
Wdr81, Isl1, Ctf2, Zfp738, Lman2l, Rgs20, 1700028K03Rik, A130038J17Rik, Rabgap1l, E430024C06RIK, Gm1322, Pkp1, 4933438K21Rik, Cidea, Lmx1a, Pde8a, Or5m11b, Scnn1g, Il6ra, Or1e1f, Paip2b, Ddit3, Slc45a3, Cd24a, Fgf4,
4930556I23Rik, EG666699, 4933414I15Rik, Gm4761, Pdzrn4, 5430401F13Rik, Plod1, Gabra2, Ehhadh, Vmn1r227, AU022855, Thrb, Adad1, Sltm, Usp15, Cd6, Ctsw, Grik4, 2210039B01Rik, Nefl, Neil2, Otx2, Mocos, Cacna1h, A530040E14Rik,
D630024D03Rik, Kcna6, N4bp2l1, GM1867, Hoxd11, Col20a1, Ins2, AI504432, Aftph, Prdm11, 2210009P08Rik, Gm8613, B230214O09Rik, Grin2d, Prap1, Irx2, D15Ertd509e, C230057M02Rik, Slc9a7, Patl2, Ltbp1, C4b, Cnbd2, Gfod1, Chgb,
Pdrg1, 9530062K07Rik, P2ry2, 4930465M20Rik, Lrrc15, Sash1, Stox2, Baiap3, Hhip, Pigz, 2900022M12Rik, Slc2a3, Stpg3, Crispld2, Pdgfrb, Tmprss6, Scn4b, A330035P11Rik, 1700017M07Rik, 4931419H13Rik, Meltf, Shcbp1l, Dpysl3, Fmo5, St3gal1,
Gm9839, Or56a3b, Inhbe, S100a7a, Rsph10b, Elovl6, C330004P14Rik, Fam221b, Cdhr1, A930001C03Rik, Epdr1, Nkx2-9, Acp5, Ankrd13b, Ptprn, Sis, Rack1, A730011C13Rik, Sall3, Kcnd2, Dlgap3, Gata3un, Pde1c, Selplg, 4930515G13Rik,
Npl, Naip3, AI646023, Pitx2, Mmp11, SI, 4930453H23Rik, Mrln, Nefm, Gabrd, Plekhg1, Ttll7, Ptprz1, Calcrl, Pcdhb20, Hc, Abcb1b, Fryl, Mgat4e, St6galnac5, Ppbp, Dnah17, Ca15, Slfn10, Zic2,
Myef2, Rnf13, Cyb5r2, Tmem220, Vsir, Inhba, Cabp2, Plekhn1, Arfgef2, Defa3, B230344G16Rik, Ttc24, Dnaja4, Serpinb9e, Gm4166, Spesp1, Srek1, Art4, Col9a2, Rreb1, 2210409E12Rik, Lhx5, GM257, Fgf1, Cdh3,
4930429B21Rik, Fam24b, Arl4aos, Gna15, Dnm3os, Trpm1, Arrdc2, Dnhd1, H2bc22, Stat2, Or51a24, Polr2a, 2300002M23Rik, Nmnat3, 6720468P15Rik, 3300002I08Rik, Pmepa1, Ipmk, Adrb1, E130006N16RIK, 6720418B01Rik, Pmfbp1, Cacnb2, Xaf1, Tmeff2,
Prok1, Eef1b2, C730014E05Rik, Igkv4-63, Adgre5, AI854517, Gca, Spen, Itgav, Tex19.2, LOC676070, LOC433944, 5730419F03Rik, Fezf1, Phxr5, Ankrd66, mt-Cytb, Cyp2a5, Uox, Plau, Fstl5, Eci3, Ins1, Vmn2r42, Terf2,
Mospd4, H4c9, BC030336, Dleu2, Lim2, Nptx1, Prkg1, Nudt10, Nxpe4, Lbhd2, Npvf, Grk4, Ptprv, Atoh1, Adgrg4, Spta1, Cplx3, Me1, Krt27, Iglv1, Mreg, 5430400D12Rik, Cyp2j9, Ccser1, RBMY1A1,
Ablim1, Map1a, Krtap6-5, Akr1c6, Tmem178, Mpp4, Twnk, Pabpc1, Dock10, AU019823, Mroh4, Lamp2, Ank2, 4833445I07Rik, Ganc, C230012O17Rik, Crisp1, Arl6ip6, RP23-336F11.32, Klk1b21, Arhgap33, Padi4, Phactr3, Gm6985, Prr13,
Adgrg2, Prox1, Snord3b4, Rnf125, Kif1a, Igf2bp2, Slc3a1, Coxfa4l3, LOC100038746, Zfp84, Shisa2, Sema4a, 1700001F09Rik, Cpa1, Myof, Gpx4, Vmn1r192, LOC665918, Ly6g6e, Cacna1s, Mdh1b, Retsat, Hoxc13, Tmprss11d, Hopx,
4633402D09Rik, Loricrin, Ido2, Glra2, 2310030A07Rik, Them5, Pcdhb5, Spata45, Gsdmc, Slfn9, Atf3, LOC552880, 4930506C21Rik, Rpl36a, Col4a6, Irx5, Ppef2, Spmip8, Agrp, Slc60a1, Ino80d, 6330405D24Rik, Lgr4, Nat8, 1700060C20Rik,
Ccdc92b, Acss1, Tnxb, F8, 9430037G07Rik, Marveld3, Efcab3, Gm5590, Nlrp5, Rgma, Slc30a3, Pcdh8, Spmip11, Ndrg4, Tcta, Gabarapl1, Csprs, Il17f, Cyp2d11, Aqp5, Ppp1r3d, Prok2, Lima1, LOC56304, Kazn,
Nsl1, Slc25a31, Nrn1l, Btg1c, Matn4, Acox2, Rspo2, 9130230L23Rik, 3830432H09Rik, Klra7, Defa29, Hmcn2, Zfand2a, 2610035D17Rik, Hoxc6, Vmn1r239-ps, Or52a5, Cul5, Igkv4-77, Cd207, Cd7, Col11a1, Adh6a, Hpx, Or5w20,
Rab30, Capn3, Cage1, Eef1a1, Zfp973, LOC330599, 1700008H02Rik, Plcd3, Ankrd35, Gzmn, Phkg1, Vmn2r89, Krt20, 1700057H21Rik, Or5an6, Cdk5r2, Rps17, Tead4, Myom1, Trim55, Dact1, AU018829, Gdf5, Chrng, Krt25,
Egr4, Slc6a17, Tal1, Pard3, Dnah11, Tas2r116, 4930558J18Rik, Nabp1, Azin2, Pde11a, Zfp874b, Zbtb7a, 9330209N08Rik, Adcy2, Ltb4r1, Gstm7, Shb, Ly6g6d, Nckap5, Drd3, Bfsp1, C430042M11Rik, Bcorl1, Gm7244, Erc2,
Upf3b, EG328082, Utp14b, A030005L19Rik, Brip1, Fam3b, Rps10, Duox2, Mybpc1, Mfsd12, Abcb11, Trak2, DBPHT1, Unc13d, Boll, Esp6, Mmp17, Usf2, Xlr, H3c13, Trim68, Nbea, Fut2, Gm15850, Higd1a,
Abcb1a, Rassf6, Cdc42bpa, Irx3, Asb17os, Abtb2, Pou6f2, Pierce1, Hoxc9, Sp2, Il31, C330002G04Rik, Ell2, BC035947, 4930458D05Rik, Ahsg, Pax6, 2200002J24Rik, Cenpf, Zfp708, Rbpms, Frmd3, Slc26a1, Pecam1, Hoxa7,
Duxf3, Dazl, Ly6g6f, Nrip3, Ptpn18, 4930579K21, Wnt16, Gm10760, Zfp518a, Exoc4, Arhgap17, Nfkbiz, Grin3b, Smg1, Tmsb15a, C330026H20Rik, Rps20, Irs4, Inhca, Dnajc28, Pdzrn3, Rpl11, Peli2, Pcdh17, Wfdc12,
4930405A21Rik, Usp17lb, Nphs1, Nr1i3, AV226208, Hoxc12, Rax, Tmprss11c, Ggt1, Grn, Chga, Or12e10, Adgrv1, Fcgbp, Atp13a4, Cyp7b1, Trh, Palmd, Kirrel2, Speer4c1, Lman1l, Tgtp1, Cds1, Tcp10a, Larp4b,
Grm5, Padi2, Caln1, Plxdc1, Rnf152, Ablim2, Klk1b26, Slc35f4, 1700030A11Rik, Cavin4, Taf7l2, Kpna7, Dnajb2, Dyrk4, Tent5c, Slc16a4, Clcnkb, LOC433390, Epgn, 2310031A07Rik, Adam32, Entrep2, Col6a2, Gm5301, Tshb,
Abca1, S100b, Tmem175, E130202H07Rik, Atp6v0a4, Brdt, Akr1b10, Ptprk, Cxcl5, Srgap3, Ahnak2, Prkch, A630078F23Rik
